PKMYT1 (Homo sapiens): relations recorded in curated interaction databases

PKMYT1 interacts with ABHD16A (IntAct/BioGRID) [PMID 32296183]; ACTA2 (BioGRID) [PMID 33961781]; ATP1A1 (IntAct/BioGRID) [PMID 32707033]; ATP2A1 (BioGRID) [PMID 34079125]; B3GAT1 (BioGRID) [PMID 34079125]; BAG6 (IntAct/BioGRID) [PMID 32707033]; BASP1 (IntAct/BioGRID) [PMID 32707033]; BCAP31 (BioGRID) [PMID 34079125]; BCL2 (BioGRID/HPRD) [PMID 11326318, 33961781]; BRI3BP (IntAct/BioGRID) [PMID 32707033]; BTN3A1 (BioGRID) [PMID 33961781]; CANX (IntAct/BioGRID) [PMID 32707033]; CCNA2 (IntAct/BioGRID) [PMID 26186194, 26496610, 28514442, 32707033, 33961781]; CCNB1 (IntAct/BioGRID/HPRD) [PMID 10373560, 23397142, 26496610, 32707033, 33961781, 35271311]; CCNB2 (IntAct/BioGRID) [PMID 26496610, 32707033, 33961781, 35271311]; CD3E (IntAct/BioGRID) [PMID 32296183]; CD79A (IntAct/BioGRID) [PMID 32296183]; CDK1 (BIND/IntAct/BioGRID/HPRD) [PMID 9268380, 10373560, 10504341, 23602568, 25852190, 26186194 and 4 more]; CHRNA7 (BioGRID) [PMID 33961781]; CIAO2A (BioGRID) [PMID 33961781]; CKAP4 (BioGRID) [PMID 34079125]; CKS1B (IntAct/BioGRID) [PMID 28514442, 32707033, 33961781]; CKS2 (IntAct/BioGRID) [PMID 28514442, 32707033, 33961781, 35271311]; CLDN8 (IntAct/BioGRID) [PMID 32296183]; CTXN1 (BioGRID) [PMID 33961781].
PKMYT1 interacts with CYP26B1 (BioGRID) [PMID 33961781]; DERL1 (BioGRID) [PMID 34079125]; DHH (BioGRID) [PMID 33961781]; DNAJC1 (BioGRID) [PMID 33957083]; DNAJC25 (BioGRID) [PMID 33957083]; DPF2 (BioGRID) [PMID 28533407]; DRG1 (BioGRID) [PMID 35271311]; EEF1AKMT3 (BioGRID) [PMID 33961781]; EFHD1 (BioGRID) [PMID 33961781]; EIF4H (BioGRID) [PMID 35271311]; ELOVL4 (IntAct/BioGRID) [PMID 32296183]; ELOVL5 (BioGRID) [PMID 34079125]; EMD (BioGRID) [PMID 34079125]; ERGIC2 (BioGRID) [PMID 34079125]; FAM20C (IntAct) [PMID 22582013]; FATE1 (IntAct/BioGRID) [PMID 32296183]; GBX1 (BioGRID) [PMID 33961781]; GJD3 (BioGRID) [PMID 34079125]; GLG1 (IntAct/BioGRID) [PMID 32707033]; GMCL2 (BioGRID) [PMID 33961781]; GRN (BioGRID) [PMID 33961781]; H1-0 (BioGRID) [PMID 35271311]; H2AC14 (BioGRID) [PMID 35271311]; H2AZ2 (BioGRID) [PMID 35271311]; H2BC21 (BioGRID) [PMID 35271311].
PKMYT1 interacts with HADHA (IntAct/BioGRID) [PMID 32707033]; HADHB (IntAct/BioGRID) [PMID 32707033]; HLA-G (BioGRID) [PMID 33961781]; HP1BP3 (BioGRID) [PMID 35271311]; HSD17B11 (BioGRID) [PMID 34079125]; HSD3B7 (BioGRID) [PMID 34079125]; IL4R (IntAct/BioGRID) [PMID 28514442, 33961781]; INSRR (BioGRID) [PMID 33961781]; KCNE3 (BioGRID) [PMID 33961781]; KLK15 (BioGRID) [PMID 33961781]; LGALS9 (BioGRID) [PMID 31995728]; LIME1 (IntAct/BioGRID) [PMID 32296183]; LMNA (BioGRID) [PMID 34079125]; LMNB1 (BioGRID) [PMID 34079125]; LNPK (BioGRID) [PMID 34079125]; LRRC25 (IntAct/BioGRID) [PMID 32296183]; LRRC59 (BioGRID) [PMID 34079125]; MAPK10 (BioGRID) [PMID 19204086]; MAPK8 (BioGRID) [PMID 19204086]; MARCHF5 (BioGRID) [PMID 32877691]; MFSD14B (IntAct/BioGRID) [PMID 32296183]; MFSD5 (IntAct/BioGRID) [PMID 32296183]; NHSL3 (BioGRID) [PMID 35271311]; NOA1 (BioGRID) [PMID 35271311]; NUP155 (BioGRID) [PMID 34079125].
PKMYT1 interacts with OR1M1 (BioGRID) [PMID 33961781]; OR2M7 (BioGRID) [PMID 33961781]; OR6T1 (BioGRID) [PMID 33961781]; OTULINL (BioGRID) [PMID 31056421]; PANX1 (BioGRID) [PMID 34079125]; PIGH (BioGRID) [PMID 33961781]; PIN1 (BIND/BioGRID/HPRD) [PMID 9499405, 10504341]; PLIN3 (IntAct/BioGRID) [PMID 26186194, 28514442, 33961781]; PLK1 (IntAct/BioGRID/HPRD) [PMID 12738781, 23397142]; PPP1CA (IntAct/BioGRID) [PMID 19389623]; PRG2 (BioGRID) [PMID 33961781]; PRKD1 (BioGRID) [PMID 33961781]; PRKDC (IntAct/BioGRID) [PMID 32707033]; PTPN1 (BioGRID) [PMID 32877691]; PXMP2 (BioGRID) [PMID 34079125]; RAB5C (BioGRID) [PMID 34079125]; RAB7A (BioGRID) [PMID 34432599]; REEP5 (BioGRID) [PMID 34079125]; RETREG3 (IntAct/BioGRID) [PMID 32296183]; RHBDD1 (BioGRID) [PMID 31177093]; RHOG (BioGRID) [PMID 31871319]; RNASEH2C (BioGRID) [PMID 35271311]; RNF4 (BioGRID) [PMID 29180619]; RPN1 (BioGRID) [PMID 34079125]; RPN2 (BioGRID) [PMID 34079125].
PKMYT1 interacts with SEC61B (BioGRID) [PMID 32788342, 34079125]; SEC62 (BioGRID) [PMID 34079125]; SEC63 (BioGRID) [PMID 33957083]; SHISA3 (BioGRID) [PMID 33961781]; SKP2 (IntAct/BioGRID) [PMID 32707033]; SLC10A1 (IntAct/BioGRID) [PMID 32296183]; SLC30A8 (IntAct/BioGRID) [PMID 32296183]; SMC4 (IntAct/BioGRID) [PMID 32707033]; SMNDC1 (HPRD) [PMID 12606722]; SNX11 (BioGRID) [PMID 35271311]; SPINT2 (IntAct/BioGRID) [PMID 26186194, 28514442, 33961781]; SSR1 (BioGRID) [PMID 34079125]; ST7 (BioGRID) [PMID 29395067]; STEAP3 (BioGRID) [PMID 12606722]; STIM1 (BioGRID) [PMID 34079125]; STX4 (BioGRID) [PMID 34079125]; STX7 (BioGRID) [PMID 34079125]; TGFA (BioGRID) [PMID 33961781]; TGOLN2 (IntAct) [PMID 23241949]; THOC2 (IntAct/BioGRID) [PMID 26496610]; TLCD3A (BioGRID) [PMID 33961781]; TMEM101 (IntAct/BioGRID) [PMID 32296183]; TMEM106A (BioGRID) [PMID 33961781]; TMEM216 (IntAct/BioGRID) [PMID 26638075]; TMEM229B (IntAct/BioGRID) [PMID 32296183].
PKMYT1 interacts with TMEM9 (BioGRID) [PMID 33961781]; TMEM9B (BioGRID) [PMID 33961781]; TMPO (BioGRID) [PMID 34079125]; TMT1A (BioGRID) [PMID 34079125]; TMX2 (IntAct/BioGRID) [PMID 32296183]; TOP3B (BioGRID) [PMID 35748872]; TRIM25 (BioGRID) [PMID 29117863]; UBQLN2 (BioGRID) [PMID 33277362]; UMODL1 (BioGRID) [PMID 33961781]; VAPA (IntAct/BioGRID) [PMID 32707033]; ZDHHC12 (BioGRID) [PMID 33961781]; ZMPSTE24 (BioGRID) [PMID 33961781].